Plasma cells, Colon
Homo sapiens, singleCellBase

Papers: Structural Remodeling of the Human Colonic Mesenchyme in Inflammatory Bowel Disease | High-dimensional cytometric analysis of colorectal cancer reveals novel mediators of antitumour immunity | Mucosal Profiling of Pediatric-Onset Colitis and IBD Reveals Common Pathogenics and Therapeutic Pathways
Tissue: Colon

Markers, PMID 30270042 (1):
SDC1

Markers, PMID 31270164 (1):
MZB1

Markers, PMID 31730855 (36):
ALG5 ANKRD28 ARSA CCPG1 CCR10 CD27 CHPF CRELD2 DERL3 DNAJB9 DNAJC1 DNAJC3 DUSP5 EAF2 ELL2 ERLEC1 ERN1 FCRL5 FKBP11 FKBP2 FNDC3A FNDC3B GLA GMPPB GNG7
H2BC4 HDLBP HERPUD1 HM13 HSP90B1 HSPA1B I IGHA1 IGHA2 IGHG1 TENT5C

Markers, PMID 31730855 (36):
ALG5 ANKRD28 ARSA CCPG1 CCR10 CD27 CHPF CRELD2 DERL3 DNAJB9 DNAJC1 DNAJC3 DUSP5 EAF2 ELL2 ERLEC1 ERN1 FCRL5 FKBP11 FKBP2 FNDC3A FNDC3B GLA GMPPB GNG7
H2BC4 HDLBP HERPUD1 HM13 HSP90B1 HSPA1B I IGHA1 IGHA2 IGHG1 TENT5C

Markers, PMID 31730855 (33):
LMNA, CD48, DNAJB1, IGHV3-7, CCR10, PABPC4, KRTCAP2, IGHA2, IGKV3-11, MIR155HG, HSPA1B, IGHA1, SPINK2, CCL3, NFKBIA, TNFRSF17, RPS4Y1, IGLV2-8, ATF3, HSPA1A, IGLV2-11, TIMP1, AHNAK, VIM, IL2RG,
EMP3, IGLV6-57, JCHAIN, CCL5, S100A6, LGALS1, IGLV1-44, HSPB1

Markers, PMID 31730855 (34):
- XBP1 (X-box binding protein 1)
- CCDC88A (coiled-coil and HOOK domain protein 88A)
- IGHG3 (immunoglobulin heavy constant gamma 3 (G3m marker))
- PRDM1 (PR/SET domain 1)
- CYTIP (cytohesin 1 interacting protein)
- CREM (cAMP responsive element modulator)
- RASSF6 (Ras association domain family member 6)
- ST6GAL1 (ST6 beta-galactoside alpha-2,6-sialyltransferase 1)
- XIST (X inactive specific transcript)
- ITPR2 (inositol 1,4,5-trisphosphate receptor type 2)
- EIF5 (eukaryotic translation initiation factor 5)
- CD79A (CD79a molecule)
- EIF2AK4 (eukaryotic translation initiation factor 2 alpha kinase 4)
- SYNE2 (spectrin repeat containing nuclear envelope protein 2)
- RHOH (ras homolog family member H)
- DNAAF1 (dynein axonemal assembly factor 1)
- IGHGP (immunoglobulin heavy constant gamma P (non-functional))
- MALAT1 (metastasis associated lung adenocarcinoma transcript 1)
- RAB30 (RAB30, member RAS oncogene family)
- CPEB4 (cytoplasmic polyadenylation element binding protein 4)
- LINC-PINT (long independently transcribed non-coding RNA, p53 induced transcript)
- BCL2L11 (BCL2 like 11)
- FAM107B (family with sequence similarity 107 member B)
- SAMSN1 (SAM domain, SH3 domain and nuclear localization signals 1)
- BHLHE41 (basic helix-loop-helix family member e41)
- RNGTT (RNA guanylyltransferase and 5'-phosphatase)
- RGS13 (regulator of G protein signaling 13)
- IGHG1 (immunoglobulin heavy constant gamma 1 (G1m marker))
- IGHG4 (immunoglobulin heavy constant gamma 4 (G4m marker))
- CHST2 (carbohydrate sulfotransferase 2)
- IL10RA (interleukin 10 receptor subunit alpha)
- RFTN1 (raftlin, lipid raft linker 1)
- TP53INP1 (tumor protein p53 inducible nuclear protein 1)
- RIC1 (RIC1 partner of RAB6A GEF complex)
